Organism: Macaca mulatta
Source: Gene Ontology annotations
Aspect: biological process
Evidence codes: IBA biological aspect of ancestor; IEA electronic annotation; ISS sequence or structural similarity

Genes annotated directly (3):
- PER2 (period circadian regulator 2): involved in, IBA
- PER3 (period circadian regulator 3): involved in, IBA
- TP53 (tumor protein p53): involved in, IEA; ISS

Genes annotated directly: involved in, IEA (10):
- ID2 (inhibitor of DNA binding 2)
- USP2 (ubiquitin specific peptidase 2)
- PER1 (period circadian regulator 1)
- ATOH7 (atonal bHLH transcription factor 7)
- PML (PML nuclear body scaffold)
- SIK1 (salt inducible kinase 1)
- PDE6B (phosphodiesterase 6B)
- PPP1CA (protein phosphatase 1 catalytic subunit alpha)
- OPN5 (opsin 5)
- CRTC1 (CREB regulated transcription coactivator 1)

Genes annotated directly: involved in, IBA; IEA (4):
- CRY2 (cryptochrome circadian regulator 2)
- FBXL3 (F-box and leucine rich repeat protein 3)
- FBXL21 (F-box and leucine rich repeat protein 21)
- CRY1 (cryptochrome circadian regulator 1)

GO term: entrainment of circadian clock by photoperiod
The synchronization of a circadian rhythm to photoperiod, the intermittent cycle of light (day) and dark (night).
Identifier: GO:0043153
Synonyms: photoentrainment of circadian clock
Parent terms: is a photoperiodism; is a entrainment of circadian clock
